Pathway: NCAM1 interactions
Species: Rattus norvegicus
Database: Reactome, Enrichment Map gene sets
Identifier: 10185307
Note: members projected from human orthologs

Genes (8):
- Col4a1 (collagen type IV alpha 1 chain)
- Col4a2 (collagen type IV alpha 2 chain)
- Col4a3 (collagen type IV alpha 3 chain)
- Col4a4 (collagen type IV alpha 4 chain)
- Col4a5 (collagen type IV alpha 5 chain)
- Ncam1 (neural cell adhesion molecule 1)
- St8sia2 (ST8 alpha-N-acetyl-neuraminide alpha-2,8-sialyltransferase 2)
- St8sia4 (ST8 alpha-N-acetyl-neuraminide alpha-2,8-sialyltransferase 4)
